Organism: Homo sapiens
Source: ChEA3 tissue library, all tissues
Content: genes co-expressed with the factor in samples of this tissue

Co-expressed genes (300):
ZNF662, MTMR7, FAM110B, RP4-635E18.9, ICA1L, MAPK10, ZNF501, OPRM1, ZNF182, CCT6P2, RP11-757G14.3, ZBED8L, TYW5, KIAA0319, SCAPER, ARMCX5, SMU1, RP11-460G11.2, RP11-175E9.2, MKRN2OS, ZFP92, TRIM59, RP11-241F15.3, HMGCLL1, RP11-446H18.1,
ATRX, MOB1B, ZNF140, RP11-1084J3.3, ZNF567, ZNF204P, PATE2, CRLF3, ZCCHC7, CRYBA2, TCF4, CTD-2054N24.1, ARSG, RIN2, SCG2, C1orf56, ZNF773, GCG, OTUD6A, TM4SF4, NAA20, NDE1P2, AC011295.1, DNAJB9, CH17-39B16.1,
DCAKD, ZC3H7A, PGAP1, PCSK2, RIMS2, DHFR2, BEAN1, VMA21, MLLT11, CCDC162P, INO80D, NPM1P41, C2orf68, MCM9, HMGN1P10, RP11-142L4.2, MTFR2, ZNF585A, SKP1, FXYD6, INSL6, COG1, CRMP1, TUBA1A, HACE1,
SLC7A13, ZFP37, EGFEM1P, AC105052.1, MORF4L1, BEX1, TUBB2A, MFAP3, MTSS1, CERS5, OSTCP8, PARP2, TTR, PRORSD1P, TSTD3P, STARD3NL, EIF1B, ZNF286B, KRABD5, B3GALNT1, NEUROD1, ADAM18, DSCAML1, PTBP2, PFN2,
SNRPEP3, GNAI1, CRB1, BRS3, ZNF418, NEK3, ZNF280B, CALM2, EFCAB3, ZNF702P, TRIM26BP, UBA6, SPATA1, DPYSL2, MPPED2, TSG101, KLHL3, TMEM14A, RP11-160N1.11, ALG9, FGF14, SNCAIP, RPL21P32, RP11-15G8.1, DHRS4L1,
GUSBP3, NOS2P3, ATL1, ITGB1BP1, NR2C1, HTR1F, BBOF1, SNX19P3, TSPAN31, SNRPEP10, ARSH, TXNL1, GIMAP3P, SMIM18, WDR47, CHGB, MRPS31P5, UBE2Q2P16, NYAP2, EYA3, NUDT6, SCG3, PSMA6P4, CHRM5, HAUS8,
ZNF568, ATAT1, ARPIN-AP3S2, ETFDH, MTF2, ABCB9, CTD-2547L16.3, UBE2Q2P2, RRAGB, MTND1P10, TM2D3, KLHL7, ZNF543, HNRNPA3P7, RAB18, CH17-39B16.2, CCDC144BP, MTND4P30, BSCL2, ARRDC3, UGT2A1, PIAS2, TSPYL5, SLC39A9, MRPL42,
PDE6A, ATP6AP2, SEC61A2, PIGFP2, CPE, CNOT9, AC007326.1, SAR1A, NGRN, ZPBP2, RPL32P26, NKAPL, CCDC144CP, SLC30A2, PAK3, TCF23, RP1-27O5.3, AP006285.1, AP006285.2, CBY1, MED6, CEP57, HMGB1P25, MAP1B, CEP112,
RPL5P30, DNAJA1, BMERB1, RP11-15E1.6, TAF1A, LRRC55, FAM204A, TMEM67, AC109815.2, SF3A3P2, RP11-266L9.1, BTF3L4, RP11-83M16.3, CTD-2568A17.1, SPAG11A, RP11-454F8.2, NDST4, BICD1, CPNE8, ERICH6B, LYRM7, SCG5, AMER2, TSPYL1, OR2T3,
SLC4A5, RP11-98J23.2, AK3P3, FGF12, ZBED11, TCEANC, RNF216P1, APIP, BBS2, TSPAN2, RP11-545M17.2, CALHM1, ANKRD10, RGS4, RAB22A, RP11-2H8.4, UCN3, RP11-433O3.1, ZNF124, USHBP1, SPATA31D4, JPT1, RP11-278J20.2, BEX4, EPM2AIP1,
TUBAP2, AL365202.1, BLCAP, SEC22A, CABP4, AP4S1, SLC16A9, PRUNE1P1, MTRF1L, DOLK, SECISBP2, FAM9B, STK32B, RP11-411B10.4, CDH12P2, VENTX, KIAA1586, EIF4A2P2, CTC-535M15.1, OR8B5P, ZNF615, RP11-506B6.7, SLC38A4, TMED4, PDZD9,
RP11-597G23.1, HEATR5B, RP11-196I18.3, PCDHA4, RP11-345J4.5, NDUFAF1, HCAR1, DDX5, UFM1, PHAX, GSTA4, PCLO, KRT8P8, SELENOK, DYNC1I2, ABC14-864958H18.2, ZNG1B, DGKE, NPM1P19, SACK1F, ELAVL4, RP11-386G11.11, SLC36A4, ZNF404, ADRA1A

Transcription factor: ZNF34 (zinc finger protein 34)
